interleukin-15 receptor complex
Rattus norvegicus, Gene Ontology annotations

A protein complex that binds interleukin-15 (IL-15) and that consists of, at a minimum, an interleukin, an alpha, beta and gamma chain as well as optional additional kinase subunits. The alpha chain is unique to binds IL-15 while it shares the beta chain with the IL-2 receptor and the cytokine receptor common gamma chain with multiple interleukin receptors.

Identifier: GO:1905543
Synonyms: IL-15 receptor complex; IL-15-receptor complex; IL15 receptor complex; IL15-receptor complex; interleukin-15-receptor complex
Parent terms: is a signaling receptor complex
Aspect: cellular component
Evidence codes: IEA electronic annotation; ISO sequence orthology

Genes annotated directly (4):
- Il15 (interleukin 15): part of, ISO
- Il15ra (interleukin 15 receptor subunit alpha): part of, IEA; ISO
- Il2rb (interleukin 2 receptor subunit beta): part of, ISO
- Il2rg (interleukin 2 receptor subunit gamma): part of, ISO
